GATAD2A (GATA zinc finger domain containing 2A)
Homo sapiens, ChEA3 tissue library, circulatory

Content: genes co-expressed with the factor in samples of this tissue

Co-expressed genes (300):
DUSP7, REXO1, IGHMBP2, PRMT6, CNOT11, RRP1B, KMT5A, ZC3H4, SIPA1L3, NOL4L, CNP, LRRC47, GTF3C5, MTA2, HOXA3, CLDN11, DMWD, TIMM44, MTHFSD, YTHDF1, SPATA2, ASB6, CIAO3, CFAP157, ZNF317,
MARS2, NCOA5, DDA1, AXL, ZNF764, COX10, PIAS4, DHX33, PEDS1, TLNRD1, ZNF786, C6orf47, EIF5A, POLR1A, ZNF202, MAPKBP1, RNF19B, KHSRP, TUT1, PNPO, GNA11, MAZ, GIT1, FBXO46, ZNRF3,
LRRC8A, MEX3D, HOMEZ, CSK, ACTB, TMEM200C, ACTMAP, FANCF, CTBP1, DFFB, FIS1, HNRNPL, CDR2L, GLTP, RIOX1, TGIF2, BAP1, GABBR2, DEDD, UBXN6, GMEB2, FXN, HNRNPA0, TOR4A, AGFG2,
ALX3, AEN, ARPC4, ZC3HAV1, ANKRD16, TCF3, ZDHHC8BP, ASPHD2, ATP8A2, XTBD1, RCC2, ZNF747, SOX12, MALL, LBX2, TMEM201, WDR43, MAX, ZNF2, FAM110D, SH2B3, AGPAT3, NUTF2, FOXK2, TEX15,
COPS7B, USP27X, TOMM22, PACC1, AARSD1, HTR1D, RAB8A, FANCE, TAPBP, APOBEC3F, AMMECR1L, RNF215, ASB16, CNOT9, LARP4B, FEM1A, EPHA2, GDF11, SRC, TTC38, POLR2D, BEND3, ASIC2, BCL10, COG8,
ANKRD13B, ATG16L1, KLHDC7A, TBX6, GRM3, RASSF3, IFNL3P1, CHRAC1, ARFIP2, CACNA1E, MOCS3, METTL16, HTATSF1P1, RANBP3, ZC3HAV1L, NUDT17, AC013470.8, TMEM185B, SCAND3, HOXD1, TBR1, BLOC1S3, ICA1, UBE2M, RP11-613H2.2,
ARX, LSM14B, RP11-401N16.2, PAX9, EPHX4, METTL2A, RND1, DPP9, UBIAD1, NEK8, PFAS, AC004386.4, ZNF414, AC091493.1, IGKV2OR22-4, NMNAT1P5, RP1-138A5.2, Z97634.3, MARK2, CNOT7, PTCHD4, KAT7, KIF3B, HLA-DRB9, RP11-378N18.1,
RP11-68D16.1, RP11-856M7.8, ETV6, GCM1, LYPD4, RP5-928E24.4, LRRC4C, DPP6, PSPN, TBC1D10B, NOCT, TBXA2R, RND2, PNPLA1, MYO3B, NUDT19, HMGN2P17, SLC29A4, OR9Q1, ARF6, FANCD2, CREG2, TRAM1L1, PAK1IP1, CRB1,
FOXK1, G6PC2, AIRIM, EFHD2, DCAKD, ZNF579, SLC43A2, EEF1A1P31, PIGQ, PUS7, ABC13-47656900H15.1, SLC17A8, RAB26, GGT6, NMD3, OPRK1, TCF24, FAM74A4, RRS1, DOLPP1, HMGA1, PRRT2, LTB4R, FZD5, SLC25A48,
AARS1P1, ABC12-47043100G14.2, ABHD17AP7, AC003958.6, AC004062.2, AC004866.1, AC005040.3, AC005042.1, AC005176.1, AC005176.3, AC005178.1, AC005626.3, AC005741.2, AC005777.3, AC005794.1, AC006070.12, AC006133.7, AC006328.1, AC006328.9, AC006335.10, AC006390.4, AC006499.9, AC007115.3, AC007322.1, AC007322.3,
AC007322.5, AC007742.3, AC007967.2, AC007967.4, AC008622.1, AC008641.1, AC008984.7, AC009161.1, LINC03052, AC009237.6, AC009477.7, AC009480.4, AC009491.1, AC009892.2, AC009947.5, AC009969.1, AC010086.5, AC010141.1, AC010141.6, AC010141.8, AC010154.2, AC010518.2, AC010518.3, AC011233.2, AC011380.1,
AC012005.2, AC012075.1, AC012363.1, AC013410.2, AC013442.1, AC015818.6, AC016734.1, AC018696.4, AC018880.1, AC018902.1, AC019185.3, AC022210.1, AC023274.4, AC023274.6, AC024082.3, AC026449.1, AC027124.2, AC027124.3, AC053503.2, AC055866.1, AC062016.3, AC063956.1, AC063956.2, AC068287.1, AC069499.1
